Organism: Gallus gallus
Source: miEAA, miRBase Seed family mature

microRNAs (1):
- gga-miR-1744-3p

microRNA set: CUUCAAC
